immunoglobulin V(D)J recombination (GO:0033152)
Homo sapiens, miEAA, GO Annotations indirect mature

microRNAs (50):
hsa-miR-101-5p, hsa-miR-124-3p, hsa-miR-132-3p, hsa-miR-15a-5p, hsa-miR-15b-5p, hsa-miR-16-5p, hsa-miR-17-5p, hsa-miR-1914-5p, hsa-miR-195-5p, hsa-miR-218-5p, hsa-miR-26b-5p, hsa-miR-3144-5p, hsa-miR-3191-3p, hsa-miR-320a-3p, hsa-miR-328-5p, hsa-miR-339-5p, hsa-miR-342-3p, hsa-miR-342-5p, hsa-miR-4447, hsa-miR-4472, hsa-miR-4651, hsa-miR-4652-5p, hsa-miR-4664-5p, hsa-miR-5008-3p, hsa-miR-506-3p,
hsa-miR-541-3p, hsa-miR-5580-5p, hsa-miR-608, hsa-miR-615-3p, hsa-miR-654-5p, hsa-miR-6737-3p, hsa-miR-6737-5p, hsa-miR-6742-5p, hsa-miR-6747-5p, hsa-miR-6752-5p, hsa-miR-6756-5p, hsa-miR-6766-5p, hsa-miR-6769a-5p, hsa-miR-6769b-5p, hsa-miR-6795-5p, hsa-miR-6803-5p, hsa-miR-6810-5p, hsa-miR-6812-5p, hsa-miR-6819-5p, hsa-miR-6842-5p, hsa-miR-6885-5p, hsa-miR-6887-5p, hsa-miR-7110-5p, hsa-miR-7157-3p, hsa-miR-92a-2-5p
